Gene list: GOBP_CELLULAR_RESPONSE_TO_ETHANOL
Species: Homo sapiens
Database: MSigDB 2026.2.Hs, GO biological process
Description: cellular response to ethanol
Exact source: GO:0071361

Members (12):
- GLRA1 (glycine receptor alpha 1)
- DNMT3A (DNA methyltransferase 3 alpha)
- CYBB (cytochrome b-245 beta chain)
- PNOC (prepronociceptin)
- ADCY7 (adenylate cyclase 7)
- DRD2 (dopamine receptor D2)
- GLRA2 (glycine receptor alpha 2)
- PRKAA1 (protein kinase AMP-activated catalytic subunit alpha 1)
- SOD2 (superoxide dismutase 2)
- SPI1 (Spi-1 proto-oncogene)
- CCL7 (C-C motif chemokine ligand 7)
- SLC23A2 (solute carrier family 23 member 2)
